Drug targets in DrugBank (Homo sapiens), target genes, then the drug

VDR: Seocalcitol
VDR, GC: Vitamin D
VEGFA: Bevasiranib
VEGFA: Brolucizumab
VEGFA, SERPINC1, SELP: Dalteparin
VEGFA, ANGPT2: Faricimab
VEGFA, ABCC8: Gliclazide
VEGFA, VEGFB, VEGFC, VEGFD: NM-3
VEGFA: Pegaptanib
VEGFA: Ranibizumab
VEGFA, VEGFB, VEGFC, VEGFD: Risuteganib
VEGFA, CDK9, CDK7, CDK2: SNS-032
VEGFA, ANGPT2: Vanucizumab
VEGFA: Veglin
VIPR1: Vasoactive intestinal peptide
VKORC1: Acenocoumarol
VKORC1, CRYZ, NQO1: Dicoumarol
VKORC1: Phenindione
VKORC1: Phenprocoumon
VKORC1: Tecarfarin
VKORC1, NR1I2: Warfarin
VWF: Antihemophilic factor (recombinant), PEGylated
VWF: Apadamtase alfa
VWF: Caplacizumab
VWF: Efmoroctocog alfa
VWF, GP1BA: Egaptivon pegol
VWF, F8: Rurioctocog alfa pegol
VWF: Simoctocog alfa
VWF: Susoctocog alfa
WARS1: Tryptophanamide
WARS1: Tryptophanyl-5'amp
WARS2, IDO1, WARS1: Tryptophan
WAS: (S)-wiskostatin
WEE1: 3-(9-HYDROXY-1,3-DIOXO-4-PHENYL-2,3-DIHYDROPYRROLO[3,4-C]CARBAZOL-6(1H)-YL)PROPANOIC ACID
WEE1: 4-(2-chlorophenyl)-8-(2-hydroxyethyl)-6-methylpyrrolo[3,4-e]indole-1,3(2H,6H)-dione
WEE1: 8-bromo-4-(2-chlorophenyl)-N-(2-hydroxyethyl)-6-methyl-1,3-dioxo-1,2,3,6-tetrahydropyrrolo[3,4-e]indole-7-carboxamide
WEE1: 9-HYDROXY-4-PHENYL-6H-PYRROLO[3,4-C]CARBAZOLE-1,3-DIONE
WEE1: 9-HYDROXY-6-(3-HYDROXYPROPYL)-4-(2-METHOXYPHENYL)PYRROLO[3,4-C]CARBAZOLE-1,3(2H,6H)-DIONE
WEE1: Adavosertib
WEE1: N-[4-(2-CHLOROPHENYL)-1,3-DIOXO-1,2,3,6-TETRAHYDROPYRROLO[3,4-C]CARBAZOL-9-YL]FORMAMIDE
